Free fatty acid receptor 1 (GPR40)
Therapeutic Target Database, clinical trial target

Gene: FFAR1
Synonyms: Gprotein coupled receptor 40; FFAR1
Class: GPCR rhodopsin
Function: G-protein coupled receptor for medium and long chain saturated and unsaturated fatty acids that plays an important role in glucose homeostasis. Fatty acid binding increases glucose- stimulated insulin secretion, and may also enhance the secretion of glucagon-like peptide 1 (GLP-1). May also play a role in bone homeostasis; receptor signaling activates pathways that inhibit osteoclast differentiation. Ligand binding leads to a conformation change that triggers signaling via G-proteins that activate phospholipase C, leading to an increase of the intracellular calcium concentration. Seems to act through a G(q) and G(i)-mediated pathway.

Drugs by highest clinical status
Phase 3: Fasiglifam hemihydrate (modulator); TAK-875 (modulator)
Phase 2: P-1736 (modulator); JTT-851 (agonist); PBI-4050
Phase 1: LY-2881835 (modulator); P11187 (modulator); CPL207-280CA; LY2922470; SHR0534
Preclinical: CNX-011-67; DS-1558; BMS-986118
Investigative: TUG-424 (agonist); GW1100 (antagonist); medica 16 (agonist); TUG-469 (agonist); CNX-011 (agonist); AMG-837 (agonist); TUG-770 (agonist); PMID18477808CB  (agonist); GW9508 (agonist); alpha-linolenic acid (agonist)
